Organism: Mus musculus
Source: miEAA, miRWalk GO mature

microRNAs (1):
mmu-miR-124-3p

microRNA set: GO0007342 fusion of sperm to egg plasma membrane
